Organism: Homo sapiens
Source: Orphanet rare diseases and associated genes

Associated genes (1):
- PYGL (glycogen phosphorylase L): disease-causing germline mutation(s)

Disease: Glycogen storage disease due to liver glycogen phosphorylase deficiency
A rare form of glycogen storage disease (GSD) characterized by a deficiency of hepatic glycogen phosphorylase leading to impaired glycogenolysis, and characterized by hepatomegaly and growth delay in childhood.
Identifier: ORPHA:369
Parent terms: is a Glycogen storage disease; is a Rare metabolic liver disease
